GO term: negative regulation of protein localization to microtubule
Species: Sus scrofa
Database: Gene Ontology annotations
Description: Any process that stops, prevents or reduces the frequency, rate or extent of protein localization to microtubule.
Identifier: GO:1902817
Synonyms: down regulation of protein localisation to microtubule; down regulation of protein localization to microtubule; down-regulation of protein localisation to microtubule; down-regulation of protein localization to microtubule; downregulation of protein localisation to microtubule; downregulation of protein localization to microtubule
Parent terms: is a regulation of protein localization to microtubule; is a negative regulation of protein localization
Regulates: negatively regulates protein localization to microtubule
Aspect: biological process
Evidence codes: IBA biological aspect of ancestor; IEA electronic annotation

Genes annotated directly (4):
- ABHD17B (abhydrolase domain containing 17B, depalmitoylase): involved in, IEA
- MAP1A (microtubule associated protein 1A): involved in, IEA
- ABHD17C (abhydrolase domain containing 17C, depalmitoylase): involved in, IBA
- ABHD17A (abhydrolase domain containing 17A, depalmitoylase): involved in, IBA
